Organism: Mus musculus
Source: Gene Ontology annotations
Aspect: biological process
Further genes annotated only to more specific terms: 392
Evidence codes: IBA biological aspect of ancestor; IC inferred by curator; IDA direct assay; IEA electronic annotation; IGI genetic interaction; IMP mutant phenotype; IPI physical interaction; ISA sequence alignment; ISO sequence orthology; ISS sequence or structural similarity; TAS traceable author statement

Genes annotated directly (89):
- Smurf2 (SMAD specific E3 ubiquitin protein ligase 2): involved in, IDA PMID:24925320; IEA; ISS; ISO
- Rbbp6 (retinoblastoma binding protein 6, ubiquitin ligase): involved in, IMP PMID:24726359; ISS; IBA; IEA; 1 more
- Arih2 (ariadne RBR E3 ubiquitin protein ligase 2): acts upstream of or within, IPI with Ube2l3 PMID:10431818 | involved in, ISS; IBA; IEA; ISO
- Arrb1 (arrestin, beta 1): involved in, IMP PMID:23886940; ISS; IEA; ISO
- Klhl22 (kelch-like 22): acts upstream of or within, ISO | involved in, IEA; ISO
- Herpud1 (homocysteine-inducible, endoplasmic reticulum stress-inducible, ubiquitin-like domain member 1): acts upstream of or within, IDA PMID:21600962; IMP PMID:21600962 | involved in, IBA
- Stub1 (STIP1 homology and U-Box containing protein 1): involved in, IMP (has input Akt1; occurs in brain; has input Mapt; occurs in brain) PMID:18292230; IDA (has input Lrrk2) PMID:27273569; ISS; IEA; 1 more
- Rnf6 (ring finger protein (C3H2C3 type) 6): acts upstream of or within, IDA PMID:16204183 | involved in, IDA PMID:36088389; IBA; IEA
- Ubr3 (ubiquitin protein ligase E3 component n-recognin 3): involved in, IDA PMID:17462990; IEA
- Rlim (ring finger protein, LIM domain interacting): involved in, IDA PMID:11882901; IMP PMID:29742418; IBA; IEA
- Arel1 (apoptosis resistant E3 ubiquitin protein ligase 1): involved in, IDA PMID:23479728; ISS; IBA; IEA; 1 more
- Vcp (valosin containing protein): acts upstream of or within, IGI with Hdac6 PMID:16810319
- Trim58 (tripartite motif-containing 58): involved in, IMP PMID:25241935
- Atxn3 (ataxin 3): acts upstream of or within, IMP (occurs in brain) PMID:17764659; IMP (occurs in testis) PMID:17764659
- Skp1 (S-phase kinase-associated protein 1): acts upstream of or within, IC PMID:12665572 | involved in, IEA
- Rnf25 (ring finger protein 25): acts upstream of or within, ISO | involved in, IBA; IEA; ISO
- Lnx1 (ligand of numb-protein X 1): acts upstream of or within, IDA PMID:11782429 | involved in, IBA
- Fbxl2 (F-box and leucine-rich repeat protein 2): acts upstream of or within, IMP (occurs in epithelial cell of lung; occurs in lung epithelium) PMID:21343341
- Kctd10 (potassium channel tetramerisation domain containing 10): acts upstream of or within, ISO PMID:25401743
- Itch (itchy, E3 ubiquitin protein ligase): acts upstream of or within, IDA PMID:14973438; IDA PMID:15678106; ISO PMID:15678106; ISA PMID:9462742 | involved in, IEA; ISO
- Chfr (checkpoint with forkhead and ring finger domains): acts upstream of or within, IDA PMID:15793587 | involved in, IBA; IEA; ISO
- Ube2l3 (ubiquitin-conjugating enzyme E2L 3): acts upstream of or within, IMP (occurs in nucleus) PMID:23499007; IMP (occurs in cytoplasm) PMID:23499007 | involved in, IBA
- Fbxo8 (F-box protein 8): acts upstream of or within, IPI with Skp1 PMID:10531037
- Ubr2 (ubiquitin protein ligase E3 component n-recognin 2): acts upstream of or within, IDA PMID:14585983
- Mkrn2 (makorin, ring finger protein, 2): involved in, IDA (has input Rela) PMID:28378844
- Wdr77 (WD repeat domain 77): involved in, IDA PMID:35197566
- Asb2 (ankyrin repeat and SOCS box-containing 2): involved in, IMP PMID:26343497; ISO; ISS | acts upstream of or within, IDA (has input Flnb) PMID:19300455
- Bag6 (BCL2-associated athanogene 6): involved in, IMP PMID:20713601; IEA; ISO
- Fbxw8 (F-box and WD-40 domain protein 8): acts upstream of or within, IC PMID:16880526; ISO | involved in, IDA PMID:23142081; IEA; ISO
- Ube4a (ubiquitination factor E4A): involved in, IEA; IBA
- Spop (speckle-type BTB/POZ protein): acts upstream of or within, IDA PMID:19684112
- Drc2 (dynein regulatory complex subunit 2): acts upstream of or within, IDA (has input Myc) PMID:35844805
- Cul4a (cullin 4A): acts upstream of or within, IMP (occurs in fibroblast) PMID:19481525 | involved in, IEA
- Klhl3 (kelch-like 3): involved in, IMP (has input Wnk4; has input Wnk1) PMID:24821705; IMP (has input Wnk4; has input Wnk1) PMID:35621709; ISS; IEA; 1 more
- Cblc (Cbl proto-oncogene c): acts upstream of or within, ISO PMID:11162497 | involved in, IEA; ISO
- Cul1 (cullin 1): acts upstream of or within, IC PMID:12665572 | involved in, IEA
- Epg5 (ectopic P-granules 5 autophagy tethering factor): acts upstream of or within, IMP PMID:31628468
- Skp2 (S-phase kinase-associated protein 2): acts upstream of or within, IDA PMID:10790373; IMP PMID:19056892 | involved in, IEA
- Trpc4ap (transient receptor potential cation channel, subfamily C, member 4 associated protein): involved in, IEA; ISS; IBA; ISO
- Mdm2 (MDM2 proto-oncogene): acts upstream of or within, IDA (has input Ar) PMID:12145204; IDA PMID:17591690; ISO | involved in, IMP PMID:25720496; IBA; IEA; ISO
- Hdac6 (histone deacetylase 6): acts upstream of or within, IGI with Vcp PMID:16810319; IMP PMID:16810319
- Nhlrc1 (NHL repeat containing 1): involved in, ISO PMID:15930137
- Ube4b (ubiquitination factor E4B): acts upstream of or within, TAS PMID:12504083; IMP (occurs in Purkinje cell; occurs in cerebellar cortex) PMID:16314518 | involved in, TAS PMID:12504083; IEA; IBA; ISO
- Usp22 (ubiquitin specific peptidase 22): acts upstream of or within, IC PMID:16378762
- Ppp1r11 (protein phosphatase 1, regulatory inhibitor subunit 11): involved in, IMP PMID:27805901; ISO
- Eloc (elongin C): involved in, IEA; IBA
- Cnot4 (CCR4-NOT transcription complex, subunit 4): involved in, ISS; IBA; ISO
- Uba6 (ubiquitin-like modifier activating enzyme 6): acts upstream of or within, IGI with Ube2z (has input Ube3a) PMID:23499007 | involved in, IMP PMID:17889673; IBA; IEA; ISO
- Cul4b (cullin 4B): involved in, IDA PMID:35197566; IEA
- Syvn1 (synovial apoptosis inhibitor 1, synoviolin): involved in, IDA PMID:21911472; ISO
- Usp25 (ubiquitin specific peptidase 25): acts upstream of or within, ISS PMID:10644437
- Fbxo4 (F-box protein 4): involved in, ISS; ISO
- Nedd4 (neural precursor cell expressed, developmentally down-regulated 4): acts upstream of or within, IMP (occurs in T cell; has input Cblb) PMID:18931680 | involved in, IEA; ISS; IBA; ISO
- Trp53inp2 (transformation related protein 53 inducible nuclear protein 2): acts upstream of or within, IDA (occurs in myotube) PMID:24713655
- Smurf1 (SMAD specific E3 ubiquitin protein ligase 1): involved in, IDA PMID:24925320; IEA; ISS; ISO; 1 more
- Cul3 (cullin 3): acts upstream of or within, ISO; ISO PMID:25401743 | involved in, IEA; ISS; ISO
- Siah2 (siah E3 ubiquitin protein ligase 2): involved in, IDA PMID:26070566; IMP PMID:26392558; IEA; ISO
- Ube3a (ubiquitin protein ligase E3A): acts upstream of or within, IDA PMID:16254014 | involved in, IEA
- Keap1 (kelch-like ECH-associated protein 1): involved in, IDA PMID:15282312; IDA PMID:15367669; IEA; ISO
- Rnf111 (ring finger protein 111): acts upstream of or within, IDA (has input Smad7) PMID:16601693; IMP (has input Smad7) PMID:16601693 | involved in, IBA
- Fbxo2 (F-box protein 2): acts upstream of or within, IDA PMID:15723043
- Ubd (ubiquitin D): involved in, IMP PMID:11445583; IMP PMID:17889673; IBA; IEA; 1 more
- Rnf11 (ring finger protein 11): acts upstream of or within, IPI with Nedd4 PMID:11042109 | involved in, IBA; IEA; ISO
- Rnf213 (ring finger protein 213): involved in, ISS; IBA; ISO
- Spsb2 (splA/ryanodine receptor domain and SOCS box containing 2): involved in, IMP PMID:20603330; IEA; ISO
- Cbl (Cbl proto-oncogene): involved in, IMP PMID:23457600; ISS; IEA; ISO
- Rbx1 (ring-box 1): involved in, TAS PMID:10230407; IBA; IEA; ISO
- Siah1a (siah E3 ubiquitin protein ligase 1A): acts upstream of or within, ISO | involved in, IDA PMID:16615911; IEA; ISO
- Ube2n (ubiquitin-conjugating enzyme E2N): acts upstream of or within, IDA PMID:12039045
- Ate1 (arginyltransferase 1): acts upstream of or within, ISO | involved in, IDA PMID:25369936; IEA; ISO
- Trim31 (tripartite motif-containing 31): involved in, IDA PMID:27929086; ISO
- Xbp1 (X-box binding protein 1): involved in, IMP PMID:24753614
- Nedd4l (neural precursor cell expressed, developmentally down-regulated gene 4-like): involved in, IDA (has input Scn5a) PMID:32175648; IEA; IBA; ISO
- Ubr1 (ubiquitin protein ligase E3 component n-recognin 1): acts upstream of or within, IMP PMID:11689692; IDA PMID:14585983
- Kcmf1 (potassium channel modulatory factor 1): acts upstream of or within, ISO | involved in, IEA; ISO
- Rnf34 (ring finger protein 34): involved in, IMP PMID:22064484; IEA; ISO
- Ube2z (ubiquitin-conjugating enzyme E2Z): acts upstream of or within, IGI with Uba6 (occurs in cytoplasm; has input Ube3a) PMID:23499007
- Ddb1 (damage specific DNA binding protein 1): involved in, IMP PMID:26431207; IEA; ISO
- Ttc3 (tetratricopeptide repeat domain 3): involved in, ISS; IBA; ISO
- Rnf5 (ring finger protein 5): involved in, IEA; IBA; ISO
- Cul7 (cullin 7): acts upstream of or within, ISO | involved in, IEA; IBA; ISO
- Fbxo6 (F-box protein 6): involved in, IDA (part of ERAD pathway) PMID:21062743
- Os9 (amplified in osteosarcoma): involved in, ISS; ISO
- Arih1 (ariadne RBR E3 ubiquitin protein ligase 1): acts upstream of or within, IPI with Ube2l3 PMID:10431818 | involved in, IBA
- Fbxl12 (F-box and leucine-rich repeat protein 12): acts upstream of or within, IPI with Skp1 PMID:10531037
- Klhl25 (kelch-like 25): involved in, IDA PMID:34491895; IBA; IEA; ISO
- Rnf185 (ring finger protein 185): involved in, IEA; IBA; ISO
- Rnf168 (ring finger protein 168): involved in, ISS; ISO
- Mylip (myosin regulatory light chain interacting protein): involved in, IDA PMID:19520913; IBA

Genes annotated directly: involved in, IBA (48):
Cdc34, Ark2n, Ube2dnl2, Rnf166, Ndfip2, Ube2d2b, Uba1y, Ube3b, Rnf26rt, Ubqln3, Ndfip1, Ube2g2, Ankib1, Rnf151, Rc3h1, Ube2s, Rpgr, Herc6, Adrm1b, Cdc34b, Ube2r2, Rnf19b, Ube2dnl1, Psmd13, Ubqln1,
Rnf217, Anapc11, Rnf19a, Herc4, Ubqln2, Ubqln4, Rnf114, Rc3h2, Ube2l6, Ube2d2a, Rnf7, Tollip, Rnf41, Cops3, Ubl7, Enc1, Psmd3, Rnf26, Uba1, Rnf144a, Rnf7l, Adrm1, Ubqlnl

Genes annotated directly: involved in, IEA; ISO (17):
Dtx3l, Ube2b, Cop1, Edem1, Tmem129, Fbxo10, Dcst1, Rhobtb2, Ube2j2, Mib1, Ubl4a, Rnf20, Get4, Fbxo45, Trim25, Uchl1, Fbxo7

Genes annotated directly: involved in, IBA; IEA (4):
- Hecw1 (HECT, C2 and WW domain containing E3 ubiquitin protein ligase 1)
- Ube2h (ubiquitin-conjugating enzyme E2H)
- Huwe1 (HECT, UBA and WWE domain containing 1)
- Hecw2 (HECT, C2 and WW domain containing E3 ubiquitin protein ligase 2)

Genes annotated directly: involved in, IEA (24):
- Bap1 (Brca1 associated protein 1)
- Cacul1 (CDK2 associated, cullin domain 1)
- Cul2 (cullin 2)
- Cul5 (cullin 5)
- Cul9 (cullin 9)
- Hectd1 (HECT domain E3 ubiquitin protein ligase 1)
- Psma1 (proteasome subunit alpha 1)
- Psma2 (proteasome subunit alpha 2)
- Psma3 (proteasome subunit alpha 3)
- Psma4 (proteasome subunit alpha 4)
- Psma5 (proteasome subunit alpha 5)
- Psma6 (proteasome subunit alpha 6)
- Psma7 (proteasome subunit alpha 7)
- Psma8 (proteasome subunit alpha 8)
- Siah3 (siah E3 ubiquitin protein ligase family member 3)
- Spsb3 (splA/ryanodine receptor domain and SOCS box containing 3)
- Uchl3 (ubiquitin carboxyl-terminal esterase L3 (ubiquitin thiolesterase))
- Uchl4 (ubiquitin carboxyl-terminal esterase L4)
- Uchl5 (ubiquitin carboxyl-terminal esterase L5)
- Usp31 (ubiquitin specific peptidase 31)
- Usp35 (ubiquitin specific peptidase 35)
- Usp38 (ubiquitin specific peptidase 38)
- Wwp1 (WW domain containing E3 ubiquitin protein ligase 1)
- Wwp2 (WW domain containing E3 ubiquitin protein ligase 2)

Genes annotated directly: acts upstream of or within, ISO (11):
- Akt1 (Akt serine/threonine kinase 1)
- Gcn1 (GCN1 activator of EIF2AK4)
- Kat2b (K(lysine) acetyltransferase 2B)
- Mapkap1 (mitogen-activated protein kinase associated protein 1)
- Mtor (mechanistic target of rapamycin kinase)
- Rps6kb1 (ribosomal protein S6 kinase B1)
- Sirt2 (sirtuin 2)
- Sqstm1 (sequestosome 1)
- Ulk1 (unc-51 like kinase 1)
- Xaf1 (XIAP associated factor 1)
- Zdhhc9 (zinc finger, DHHC domain containing 9)

Genes annotated directly: involved in, IEA; ISS; ISO (4):
- Nploc4 (NPL4 homolog, ubiquitin recognition factor)
- Siah1b (siah E3 ubiquitin protein ligase 1B)
- Trip12 (thyroid hormone receptor interactor 12)
- Ufd1 (ubiquitin recognition factor in ER-associated degradation 1)

Genes annotated directly: involved in, IBA; IEA; ISO (6):
- Rnf14 (ring finger protein 14)
- Kctd6 (potassium channel tetramerisation domain containing 6)
- Amfr (autocrine motility factor receptor)
- Rnf144b (ring finger protein 144B)
- Rnf167 (ring finger protein 167)
- Ntan1 (N-terminal Asn amidase)

Genes annotated directly: involved in, ISO (6):
- Map3k1 (mitogen-activated protein kinase kinase kinase 1)
- Psmc2 (proteasome (prosome, macropain) 26S subunit, ATPase 2)
- Rnf40 (ring finger protein 40)
- Bfar (bifunctional apoptosis regulator)
- Kif12 (kinesin family member 12)
- Fbxw11 (F-box and WD-40 domain protein 11)

Genes annotated directly: involved in, ISS; IEA; ISO (19):
- Arrdc1 (arrestin domain containing 1)
- Btrc (beta-transducin repeat containing protein)
- Dtl (denticleless E3 ubiquitin protein ligase)
- Fbxl14 (F-box and leucine-rich repeat protein 14)
- Klhl15 (kelch-like 15)
- Klhl8 (kelch-like 8)
- Nub1 (negative regulator of ubiquitin-like proteins 1)
- Psmf1 (proteasome (prosome, macropain) inhibitor subunit 1)
- Rffl (ring finger and FYVE like domain containing protein)
- Rnf123 (ring finger protein 123)
- Rnf126 (ring finger protein 126)
- Spsb1 (splA/ryanodine receptor domain and SOCS box containing 1)
- Spsb4 (splA/ryanodine receptor domain and SOCS box containing 4)
- Topors (topoisomerase I binding, arginine/serine-rich)
- Trim32 (tripartite motif-containing 32)
- Ube2c (ubiquitin-conjugating enzyme E2C)
- Ubr4 (ubiquitin protein ligase E3 component n-recognin 4)
- Uhrf1 (ubiquitin-like, containing PHD and RING finger domains, 1)
- Wdr81 (WD repeat domain 81)

Genes annotated directly: involved in, IBA; ISO (4):
- Kctd21 (potassium channel tetramerisation domain containing 21)
- Ube3c (ubiquitin protein ligase E3C)
- Ube2d3 (ubiquitin-conjugating enzyme E2D 3)
- Znrf4 (zinc and ring finger 4)

Genes annotated directly: involved in, ISS; IBA; IEA; ISO (10):
- Hace1 (HECT domain and ankyrin repeat containing, E3 ubiquitin protein ligase 1)
- Prkn (parkin RBR E3 ubiquitin protein ligase)
- Psmd11 (proteasome (prosome, macropain) 26S subunit, non-ATPase, 11)
- Rchy1 (ring finger and CHY zinc finger domain containing 1)
- Rnf125 (ring finger protein 125)
- Rnf146 (ring finger protein 146)
- Rnf43 (ring finger protein 43)
- Rnf8 (ring finger protein 8)
- Ube2d1 (ubiquitin-conjugating enzyme E2D 1)
- Znrf3 (zinc and ring finger 3)

Shown not to apply (1):
- Arrdc4 (arrestin domain containing 4): involved in, IMP PMID:27462458

GO term: ubiquitin-dependent protein catabolic process
The chemical reactions and pathways resulting in the breakdown of a protein or peptide by hydrolysis of its peptide bonds, initiated by the covalent attachment of a ubiquitin group, or multiple ubiquitin groups, to the protein.
Identifier: GO:0006511
Synonyms: ubiquitin-dependent protein breakdown; ubiquitin-dependent protein catabolism; ubiquitin-dependent protein degradation; ubiquitin-dependent proteolysis
Parent terms: is a modification-dependent protein catabolic process
Child terms with annotated genes: protein arginylation (2); proteasome-mediated ubiquitin-dependent protein catabolic process (469); ubiquitin-dependent protein catabolic process via the multivesicular body sorting pathway (29); protein deubiquitination involved in ubiquitin-dependent protein catabolic process (6)
